# ZBTB16 (zinc finger and BTB domain containing 16)

Organism: Homo sapiens
Source: ChEA3 tissue library, muscle
Content: genes co-expressed with the factor in samples of this tissue

Co-expressed genes (300):
PCNT, STAG3, KIAA1217, HDAC4, FHIP1A, ZXDC, AFF1, TBC1D8, CH17-472G23.4, RALGAPA2, OBSCN, TACC2, VPS13D, ACACB, ZZEF1, RYR1, NEB, SVIL, USP54, CLIP1, DAPK2, SPATA31G1, INSR, TNRC6C, OTUD7B,
CXCR6, CMYA5, PER2, SMYD4, LRRC37A2, ABCA5, MYPN, ITIH6, RORA, SSH2, DDI2, SETBP1, SOX6, STAG3L5P, KMT2C, CARINH, SMARCA2, DMD, ARID1B, MTMR3, USP24, RREB1, PPM1L, PDE7A, CASTOR2,
PDE4DIP, KIF1B, ADCY2, HMCN2, MAVS, CEP68, ASH1L, MAP2K6, NRDE2, ITGAD, STAG3L3, HIVEP2, ZFYVE26, GIGYF2, MYO18B, HERC2, HSPBAP1, HECTD1, FILIP1L, FAM193A, COL4A3, CIITA, ATP1A2, USP6, CLASP1,
TTN, CECR2, UBN2, MBNL1, ZCCHC2, MAP4, B3GALNT2, PDE4D, USP13, TSPYL6, VWA8, NFIA, GS1-115G20.2, MYOM2, CLTCL1, LRRC30, MLYCD, MPV17L, RLIMP1, NRAP, EYA4, DNHD1, UNC13B, TP63, THRB,
ZC3H6, RC3H1, EGF, STAG3L2, KALRN, ARL17B, SLC16A10, KDM7A, SPTB, FOXN3, CACNA1S, PVRIG, PPARGC1B, GTF2IRD2B, RYR3, ZBTB20, SLC7A2, MDN1, BICRAL, CTD-2146O16.1, LONRF2, FBXO32, LIMCH1, C10orf71, CEP350,
SPDYE16, AF121897.4, EEF2K, PCBD2, SYNE2, UBR2, MCF2L, UBR3, SDHAP2, CLMN, F8, ECPAS, ACOX1, UBAP1L, LONRF3, USF3, DENND2C, TMEM14EP, PATJ, ALPK3, SPPL2A, HERC1, PPARA, SCN4A, GPATCH8,
SORBS1, NR3C2, MTUS1, TXLNB, TUT4, KANSL1, PER3, LPIN1, SAR1B, SFMBT1, CASTOR3P, ZBTB43, ATOSA, ABCC5, N4BP2L2, EZH1, ARHGAP10, KLHL33, ZBTB44, CDK5RAP2, PSME4, LARP4B, PKD1L1, ELMOD3, PHF20,
RALGAPA1, STON2, PALMD, MLIP, ESR1, VWF, RP11-175B9.2, BEST3, PLA2G4C, ACAP1, AMOTL1, PCDHGA8, NCOR1, CPEB3, RP11-213G2.3, GCFC2, TPO, PRKAA2, DIAPH2, ZNF407, PCM1, PRODH, MFSD1P1, PPIP5K1, PYGO1,
PCDHGB8P, SLCO5A1, NEU3, FBXO40, SLC22A5, SLC52A1, PDLIM3, CNOT4, RIF1, ANO5, CYP4B1, HLF, PPFIBP2, FYCO1, GPHN, ADRB2, CIPC, GANC, HTT, IL6R, CLASP2, ZYG11B, SMG1P5, ZNF366, AKAP9,
WDR7, AC013461.1, CEP85, SYNPO2, KLF9, INO80D, BCL6, TATDN2P3, GTF2IRD1, GOLGA4, ANKRD39, USP25, RP11-568K15.1, PRDM2, SNRPGP4, AKAP6, NOS1, ANO2, TRIM72, RBSN, AP000347.2, MSANTD1, XIRP2, MTMR10, BRD10,
MED28, ATXN1, ABCC9, ESR2, RP11-274B21.1, RPTOR, ABHD1, RASGRP3, RGS9BP, KPNA4, FBXO34, CDKAL1, TNRC6A, PTPRB, RBM33, FGGY, LRRC2, PPM1A, TMPRSS5, SMG1P4, ADAM20, SECISBP2, SHROOM4, SOX13, FEM1A,
SLC8A3, RMND5A, NPIPB4, CTB-50L17.14, EXOC8, SNX27, ATG14, TNRC6B, CDH23, TTC23, NT5C1A, TCP11L2, MYO18A, AC012066.1, TXNIP, TMCC1, MYBPC1, ZNF782, POLR2J3, HOMER2, ZNF91, HECTD4, PER1, CLCN4, ROCK2
